Organism: Xenopus laevis
Source: Gene Ontology annotations
Aspect: molecular function
Evidence codes: IEA electronic annotation; IMP mutant phenotype; ISS sequence or structural similarity

Genes annotated directly (2):
- dusp1.S (dual specificity phosphatase 1 S homeolog): enables, IEA; ISS
- dusp1.L (dual specificity phosphatase 1 L homeolog): enables, IMP PMID:11854404; IMP PMID:7593328; IMP (has input mapk1.S) PMID:9128253; IEA; 1 more

Genes annotated directly: enables, IEA (22):
- dusp4.L (dual specificity phosphatase 4 L homeolog)
- dusp18.L (dual specificity phosphatase 18 L homeolog)
- dusp28.L (dual specificity phosphatase 28 L homeolog)
- dusp16.S (dual specificity phosphatase 16 S homeolog)
- dusp6.L (dual specificity phosphatase 6 L homeolog)
- dusp6.S (dual specificity phosphatase 6 S homeolog)
- dusp10.2.L (dual specificity phosphatase 10, gene 2 L homeolog)
- dusp7.L (dual specificity phosphatase 7 L homeolog)
- dusp14.L (dual specificity phosphatase 14 L homeolog)
- dusp10.S (dual specificity phosphatase 10, gene 1 S homeolog)
- dusp5.S (dual specificity phosphatase 5 S homeolog)
- dusp4.S (dual specificity phosphatase 4 S homeolog)
- dusp8.S (dual specificity phosphatase 8 S homeolog)
- dusp8.L (dual specificity phosphatase 8 L homeolog)
- dusp10.2.S (dual specificity phosphatase 10, gene 2 S homeolog)
- dusp14.S (dual specificity phosphatase 14 S homeolog)
- dusp16.L (dual specificity phosphatase 16 L homeolog)
- dusp5.L (dual specificity phosphatase 5 L homeolog)
- dusp9.S (dual specificity phosphatase 9 S homeolog)
- dusp10.L (dual specificity phosphatase 10, gene 1 L homeolog)
- dusp9.L (dual specificity phosphatase 9 L homeolog)
- dusp7.S (dual specificity phosphatase 7 S homeolog)

GO term: MAP kinase tyrosine/serine/threonine phosphatase activity
Catalysis of the reaction: MAP kinase serine/threonine/tyrosine phosphate + H2O = MAP kinase serine/threonine/tyrosine + phosphate.
Identifier: GO:0017017
Synonyms: dual-specificity MAP kinase phosphatase activity
Parent terms: is a protein tyrosine/serine/threonine phosphatase activity; is a MAP kinase phosphatase activity
